Organism: Homo sapiens
Source: GenCC gene-disease validity submissions

Genes (1):
- HSD11B1 (hydroxysteroid 11-beta dehydrogenase 1): limited (autosomal dominant, Labcorp Genetics (formerly Invitae)) PMID:9405715 PMID:21325058; moderate (autosomal dominant, PanelApp Australia) PMID:21325058

Disease: cortisone reductase deficiency 2
Identifier: MONDO:0013842
